# Heme biosynthesis

Organism: Rattus norvegicus
Source: Reactome, Enrichment Map gene sets
Note: members projected from human orthologs

Genes (13):
- Alas2 (5'-aminolevulinate synthase 2)
- Cox10 (cytochrome c oxidase assembly factor heme A:farnesyltransferase COX10)
- Alad (aminolevulinate dehydratase)
- Alas1 (5'-aminolevulinate synthase 1)
- Hmbs (hydroxymethylbilane synthase)
- Cox15 (cytochrome c oxidase assembly factor COX15)
- Alb (albumin)
- Abcg2 (ATP binding cassette subfamily G member 2)
- Urod (uroporphyrinogen decarboxylase)
- Cpox (coproporphyrinogen oxidase)
- Fech (ferrochelatase)
- Uros (uroporphyrinogen III synthase)
- Ppox (protoporphyrinogen oxidase)

Identifier: 10184863
